Organism: Homo sapiens
Source: DisGeNET, all sources
Class: Disease or Syndrome

Score below 0.1, mostly text-mined (31):
MBL2, TNF, CYP51A1, IFNG, ACTA1, ACTA2, ACTB, AGRP, ALB, CAV1, CGA, CSF2, FBN1, FCGR2A, FCGR2B, CFH, IL4, IL13, CXCL10, LAMC2, LDLR, PMP2, CCL3, CXCR4, TNFSF13,
ARTN, ANP32B, TNFRSF13B, CD274, IL31RA, DPY19L1P1

Disease: Meningitis, Cryptococcal
UMLS: C0085436
